# dusp1

Organism: Homo sapiens
Source: Harmonizome dataset GeneRIF Biological Term Annotations
Set type: biological term
Association: gene-biological term associations from literature-supported statements describing functions of genes
Measurement: association by literature curation

dual specificity phosphatase 1. The expression of DUSP1 gene is induced in human skin fibroblasts by oxidative/heat stress and growth factors. It specifies a protein with structural features similar to members of the non-receptor-type protein-tyrosine phosphatase family, and which has significant amino-acid sequence similarity to a Tyr/Ser-protein phosphatase encoded by the late gene H1 of vaccinia virus. The bacterially expressed and purified DUSP1 protein has intrinsic phosphatase activity, and specifically inactivates mitogen-activated protein (MAP) kinase in vitro by the concomitant dephosphorylation of both its phosphothreonine and phosphotyrosine residues. Furthermore, it suppresses the activation of MAP kinase by oncogenic ras in extracts of Xenopus oocytes. Thus, DUSP1 may play an important role in the human cellular response to environmental stress as well as in the negative regulation of cellular proliferation. [provided by RefSeq, Jul 2008] (NCBI Entrez Gene Database, 1843)

Genes (19):
DUSP5, PPP2CA, DUSP10, DUSP1, ATF2, TGFB1, E2F1, TEK, DDAH2, MAPK14, VCP, TP53, MAPK1, CCN2, NOS2, DUSP2, NFKB1, DUSP4, PARK7
